Organism: Homo sapiens
Source: Probes & Drugs

Targets (8):
- LMNA (lamin A/C): biochemical pActivity 4.85
- ABCB1 (ATP binding cassette subfamily B member 1): cellular pActivity 5.17
- KDM4E (lysine demethylase 4E): biochemical pActivity 4.55
- ABCC1 (ATP binding cassette subfamily C member 1 (ABCC1 blood group)): cellular pActivity 5.19
- ALDH1A1 (aldehyde dehydrogenase 1 family member A1): biochemical pActivity 4.45
- HPGD (15-hydroxyprostaglandin dehydrogenase): biochemical pActivity 4.55
- TGR: biochemical pActivity 4.05
- AMPC: biochemical pActivity 4.05

Compound: Reversan
